Organism: Homo sapiens
Source: Harmonizome dataset PFOCR Pathway Figure Associations 2024
Set type: pathway
Association: protein-pathway associations extracted from figures in published literature
Measurement: association by literature curation

Genes (12):
- ATG12 (autophagy related 12)
- ATG3 (autophagy related 3)
- ATG7 (autophagy related 7)
- GABARAP (GABA type A receptor-associated protein)
- GABARAPL2 (GABA type A receptor associated protein like 2)
- ISG15 (ISG15 ubiquitin like modifier)
- NEDD8 (NEDD8 ubiquitin like modifier)
- SUMO1 (small ubiquitin like modifier 1)
- SUMO2 (small ubiquitin like modifier 2)
- SUMO3 (small ubiquitin like modifier 3)
- UBA6 (ubiquitin like modifier activating enzyme 6)
- UFM1 (ubiquitin fold modifier 1)

Set: PMC2712597__F1
Ubiquitin-like protein activation by E1 enzymes: the apex for downstream signalling pathways (Pathway Figure Optical Character Recognition, )
Study: PMC2712597
Link: https://pfocr.wikipathways.org/figures/PMC2712597__F1.html
